Gene list: SLITRK3
Species: Homo sapiens
Database: Harmonizome dataset Pathway Commons Protein-Protein Interactions
Description: SLIT and NTRK-like family, member 3. Members of the SLITRK family, such as SLITRK3, are integral membrane proteins with 2 N-terminal leucine-rich repeat (LRR) domains similar to those of SLIT proteins (see SLIT1; MIM 603742). Most SLITRKs, including SLITRK3, also have C-terminal regions that share homology with neurotrophin receptors (see NTRK1; MIM 191315). SLITRKs are expressed predominantly in neural tissues and have neurite-modulating activity (Aruga et al., 2003 [PubMed 14557068]).[supplied by OMIM, Mar 2008] (NCBI Entrez Gene Database, 22865)
Link: http://www.ncbi.nlm.nih.gov/gene/22865
Set type: interacting protein
Association: protein-protein associations from low-throughput or high-throughput protein-protein interaction data
Measurement: association by data aggregation

Genes (1):
- KDM5B (lysine demethylase 5B)
